Organism: Sus scrofa
Source: Gene Ontology annotations
Aspect: molecular function
Evidence codes: IBA biological aspect of ancestor; IEA electronic annotation

Genes annotated directly (2):
- MRPL18 (mitochondrial ribosomal protein L18): enables, IBA; IEA
- NOP53 (NOP53 ribosome biogenesis factor): enables, IBA; IEA

Genes annotated directly: enables, IEA (7):
RPF2, GTF3A, RPL5, A0A8W4FIA5, RRS1, MDM2, A0A8W4FFM0

GO term: 5S rRNA binding
Binding to a 5S ribosomal RNA, the smallest RNA constituent of a ribosome.
Identifier: GO:0008097
Parent terms: is a rRNA binding
